GO term: MAP kinase tyrosine phosphatase activity
Species: Xenopus tropicalis
Database: Gene Ontology annotations
Description: Catalysis of the reaction: MAP kinase tyrosine phosphate + H2O = MAP kinase tyrosine + phosphate.
Identifier: GO:0033550
Synonyms: tyrosine-specific MAP kinase phosphatase activity
Parent terms: is a protein tyrosine phosphatase activity; is a MAP kinase phosphatase activity
Aspect: molecular function
Evidence codes: IBA biological aspect of ancestor

Genes annotated directly: enables, IBA (7):
dusp10, dusp10.2, dusp16, dusp6, dusp7, dusp8, dusp9
